Organism: Homo sapiens
Source: DisGeNET, all sources
Class: Disease or Syndrome

Score 0.1 to 0.3 (9):
SLC22A12 SLC2A9 MOCOS HNF4A MOCS1 MOCS2 PNP SLC2A2 GPHN

Score below 0.1, mostly text-mined (5):
SLC2A6 AGT SLC5A2 XDH LINC01672

Disease: Hypouricemia
UMLS: C0221333
